Organism: Homo sapiens
Source: ENCORI (starBase), predicted sites supported by Argonaute CLIP-seq

Targets (1967):
AAK1 AASDHPPT ABCA1 ABCA5 ABCC9 ABCD3 ABCE1 ABCG2 ABHD10 ABHD17B ABHD2 ABI1 ABI2 ABL2 ABLIM1 ABTB2 AC015813.2 AC022414.1 AC087721.2 AC104472.3 AC118553.2 AC132217.2 AC244197.3 ACAP2 ACBD3
ACBD5 ACLY ACSL4 ACTN2 ACTR10 ACVR1B ADAM22 ADAM9 ADAMTS12 ADAMTS5 ADAMTS9 ADAR ADCY6 ADCYAP1 ADD3 ADGRF5 ADGRL4 ADNP ADORA2B ADRB2 ADSS2 AEBP2 AFF3 AFF4 AGAP1
AGFG1 AGL AGPAT3 AGPAT5 AGPS AGTPBP1 AHCTF1 AHI1 AHR AICDA AK5 AK9 AKAP1 AKAP11 AKAP9 AKT1 AL135905.2 AL139260.3 AL139300.1 AL353671.1 AL358113.1 ALDH1A1 ALDH1A3 ALDH1L2 ALDH5A1
ALG10 ALG10B ALG13 ALKBH5 AMD1 AMMECR1 AMMECR1L AMOTL1 AMOTL2 ANGEL2 ANGPT2 ANKIB1 ANKRD12 ANKRD46 ANKRD49 ANO6 ANOS1 ANP32E ANTXR2 ANXA7 AP001273.2 AP1AR AP3M2 AP4E1 APAF1
APH1B API5 APLP2 APOL6 APOOL APPBP2 APPL1 AQP4 AQR ARCN1 ARF6 ARFGAP3 ARFGEF1 ARFGEF2 ARHGAP12 ARHGAP18 ARHGAP20 ARHGAP26 ARHGAP29 ARHGAP42 ARHGAP5 ARHGEF6 ARID2 ARID4B ARID5B
ARK2N ARL1 ARL4C ARL5A ARL5B ARL6IP1 ARL8B ARLN ARMCX3 ARPC5 ARPP19 ARRDC3 ARSJ ARSK ASAH1 ASAP1 ASAP2 ASB3 ASCC3 ASH1L ASTN1 ASXL2 ATAD1 ATAD2B ATF1
ATG12 ATG14 ATG2B ATM ATMIN ATP11B ATP13A3 ATP1B3 ATP2B4 ATP5MC3 ATP6AP2 ATP6V1E1 ATP8A1 ATP9A ATPAF1 ATRN ATRNL1 ATRX AUH AZIN1 B2M B3GLCT B3GNT2 B4GALT1 B4GALT6
B4GAT1 BACH1 BAG4 BASP1 BAZ1A BBS10 BCAP29 BCAS2 BCAT1 BCL11B BCL2 BCL2L11 BCL2L2 BCLAF1 BCLAF3 BCOR BEND6 BEX3 BLOC1S2 BLOC1S4 BLOC1S6 BMP2 BMPR2 BNC1 BNIP3
BOD1L1 BPNT2 BRF2 BRI3BP BRINP1 BRMS1L BRPF3 BRWD1 BRWD3 BTAF1 BTBD8 BTF3L4 BTG3 BTLA BTN2A1 BUB3 BX470111.1 BZW1 C12orf75 C18orf32 C18orf54 C1D C1GALT1 C1QBP C2CD5
C5orf15 C5orf24 C9orf72 C9orf78 CAB39 CACNA2D1 CACNB4 CADM2 CALCRL CALU CAMK2N1 CAMK4 CAND1 CAPRIN1 CAPZA1 CAPZA2 CARD8 CARF CASP8 CAST CASZ1 CAV2 CAVIN2 CAVIN4 CBFB
CBL CBLN4 CCAR1 CCDC117 CCDC127 CCDC14 CCDC47 CCDC50 CCDC6 CCDC88A CCDC91 CCN2 CCNC CCND1 CCND2 CCNE2 CCNG1 CCNJ CCNT1 CCNT2 CCP110 CCSAP CCSER2 CD164 CD2AP
CD36 CD46 CD47 CD55 CDC14A CDC27 CDC42BPA CDC42BPB CDC42SE1 CDC42SE2 CDC50A CDC6 CDC73 CDH1 CDH11 CDK1 CDK17 CDK19 CDK5R1 CDK6 CDKN1B CDR2 CDV3 CEBPA CEBPB
CELF2 CELSR2 CENPF CENPK CEP120 CEP15 CEP170 CEP350 CEP43 CEP97 CERS6 CFL2 CHD2 CHD9 CHIC1 CHL1 CHM CHML CHP1 CHST15 CHSY1 CHUK CILK1 CKAP2 CLASP2
CLCF1 CLDN12 CLDND1 CLEC2D CLK4 CLNS1A CLOCK CLSTN1 CLTC CMC2 CMC4 CMTM6 CNIH1 CNKSR2 CNOT4 CNOT6 CNR1 CNTN1 COBLL1 COL3A1 COLEC12 COMMD10 COMT COPS5 COQ10B
CORO1C CPD CPEB2 CPEB3 CPEB4 CPED1 CPNE3 CPNE8 CPOX CPSF2 CPSF6 CREB1 CREB5 CREBRF CREBZF CRIM1 CRKL CRLF3 CS CSNK1A1 CSRNP3 CTBS CTDSPL2 CTH CTNNA2
CTNNB1 CTR9 CTTN CUL2 CUL4A CUL5 CXADR CXCL1 CXCL5 CXCL8 CXorf38 CYB561 CYBRD1 CYP1B1 CYP26B1 CYP7B1 CYRIB CYTH3 DAB2IP DARS2 DBNDD2 DBT DCAF7 DCK DCLRE1B
DCP1A DCP2 DCTN4 DCTN5 DCUN1D1 DDAH1 DDIAS DDX10 DDX18 DDX3X DDX3Y DDX46 DEGS1 DEK DELE1 DENND11 DHFR DHTKD1 DICER1 DIMT1 DIRAS2 DISC1 DKK3 DLAT DLC1
DLG2 DLGAP1 DMXL1 DNAJA1 DNAJB14 DNAJB4 DNAJB9 DNAJC10 DNAJC8 DNM3 DNMT1 DOCK4 DOCK5 DOK6 DPPA4 DPYD DR1 DRAM1 DSTN DSTYK DTL DUS4L-BCAP29 DUSP1 DUSP10 DYNC1LI2
DYNLT3 DYRK2 E2F3 E2F4 E2F7 EBF3 ECHDC1 EDEM1 EDIL3 EEA1 EEIG2 EFCAB14 EFNB2 EFR3A EHBP1 EIF2AK2 EIF2S3 EIF3E EIF4A2 EIF4E EIF4G2 EIF5 EIF5A2 EIF5AL1 EIF5B
ELF1 ELF2 ELK4 EMILIN2 EML4 ENAH ENOPH1 EP300 EPAS1 EPB41L2 EPC2 EPG5 EPHA3 EPN2 EPS15 ERBB4 ERBIN ERCC3 EREG ERLEC1 ERMP1 ERO1A ERO1B ERRFI1 ESR1
ESYT2 ETFRF1 ETNK1 ETV1 EXOC5 EXOC8 EXOSC2 EXPH5 EYA4 F3 FAM107B FAM120A FAM169A FAM177A1 FAM199X FAM241A FAM76B FAM91A1 FANCE FAR1 FBN2 FBXL3 FBXO11 FBXO28 FBXO30
FBXO33 FBXO34 FBXO45 FBXO9 FBXW11 FECH FEM1C FERMT2 FGF2 FHIP2A FHL1 FIGNL1 FKBP14 FKBP5 FLRT2 FLT1 FMNL2 FMR1 FNDC3A FNDC3B FNIP1 FNIP2 FOXF1 FOXJ3 FOXN3
FOXO1 FRMD3 FRMD4B FRMD6 FRS2 FRY FST FSTL1 FSTL5 FUBP1 FUBP3 FUT9 FXR1 FYTTD1 FZD3 FZD6 G3BP1 G3BP2 GAB1 GABRA1 GABRA4 GABRB2 GABRB3 GABRG1 GALNT2
GALNT4 GALNT7 GAN GAPVD1 GAS7 GASK1B GATA3 GBE1 GCC2 GCLC GDPD1 GFPT1 GINM1 GINS3 GJA1 GLCCI1 GLRB GLS GLUD1 GNAI1 GNB4 GNG12 GNG2 GNG5 GNPTAB
GOLGA3 GOLGA4 GOLGA5 GOLGA7 GOLIM4 GOLM2 GOLPH3 GOLPH3L GOLT1B GOPC GORAB GPCPD1 GPD2 GPR37 GRHL1 GRHL2 GRIA2 GRIN2A GSE1 GSR GTF2H3 GUCY1A2 GXYLT1 H2AZ2 H3-3B
HACE1 HADHB HBEGF HCN3 HEATR1 HEATR5A HEG1 HELZ HERC4 HERPUD1 HHIP HIC2 HIF1A HIGD1A HINT3 HIPK1 HIPK2 HIPK3 HIVEP2 HLTF HMGA2 HMGCR HMGCS1 HMGXB4 HNRNPA3
HNRNPC HNRNPLL HOOK3 HOXA10 HOXA13 HOXA3 HOXC4 HS6ST2 HSD17B12 HSDL1 HSP90AA1 HSPA12A HSPA13 HSPA5 HTATSF1 HYCC1 ID4 IDS IFIT5 IFNAR1 IGF2 IGF2R IGFBP3 IKBIP IKZF2
IKZF4 IKZF5 IL13RA1 ILF2 IMPA1 INHBA INIP INO80D INPP5A INPP5D INPPL1 INSIG1 INSR INTS2 INTS6 INVS IPMK IPO5 IPO8 IPPK IQCJ-SCHIP1 IQGAP1 IQSEC1 IREB2 IRF2BP2
IRF4 IRS2 ITCH ITGA1 ITGA4 ITGAV ITGB8 ITM2B ITPRIPL2 IVNS1ABP JADE1 JADE2 JADE3 JAK1 JAKMIP1 JAZF1 JCAD JKAMP JMJD1C JMY JUNB KAT2B KAT6A KATNBL1 KBTBD2
KBTBD6 KBTBD8 KCNAB1 KCNJ10 KCNQ3 KCTD20 KDM1B KDM2A KDM5A KDM6B KDR KIAA1191 KIAA1958 KIDINS220 KIF1A KIF1B KIF21A KIF3A KIN KLC1 KLF12 KLF2 KLF3 KLF4 KLF6
KLF7 KLF9 KLHDC10 KLHL15 KLHL21 KLHL24 KLHL28 KLHL8 KLHL9 KMT2D KMT5B KPNA3 KPNA4 KPNA6 KPNB1 KRAS KRIT1 LAMC1 LAMP2 LANCL1 LAP3 LARP1 LARP4 LARP4B LARP6
LATS1 LBR LCA5 LCLAT1 LCOR LCORL LDB2 LDHA LDLR LDLRAD4 LEMD3 LEPROT LHFPL6 LIFR LIMA1 LIMCH1 LIMK2 LIMS1 LIN28A LIN28B LIN7C LIPA LLGL1 LMBRD2 LMLN
LMNB1 LMNB2 LMO3 LMO7 LMOD1 LMTK2 LNPEP LONP2 LONRF2 LONRF3 LOX LOXL2 LPAR1 LPCAT2 LPGAT1 LPIN2 LPP LRIF1 LRIG2 LRP6 LRPPRC LRRC57 LRRC58 LRRC8C LRRTM2
LSM14A LSM8 LTV1 LYN LYPLA1 LYRM7 LYSMD1 LZTFL1 MAB21L1 MACC1 MAGEF1 MAGI2 MAL2 MAMDC2 MAN1A1 MAN1A2 MANEA MAP1B MAP1LC3B MAP2 MAP2K1 MAP3K20 MAP3K21 MAP3K7 MAP4K3
MAP4K4 MAP4K5 MAP7 MAP9 MAPK10 MAPK8 MAPRE1 MAPRE2 MARCHF5 MARCHF6 MARCHF8 MARCKS MARK3 MARVELD2 MAT2B MBLAC2 MBNL1 MBNL2 MBNL3 MBTD1 MCC MCCC2 MDFIC MDN1 MED10
MED13 MED13L MED14 MED17 MED21 MEF2A MEF2C MEGF10 MEGF9 MEIS2 METAP1 METTL15 MEX3A MFAP1 MFAP3 MFF MFHAS1 MFSD8 MGAT2 MGAT4A MICU3 MIDEAS MIER1 MIER3 MIGA1
MINDY1 MINDY2 MIS12 MISO1 MKRN3 MLF2 MLLT10 MMADHC MMD MME MMGT1 MMP16 MMP2 MOB1A MOB1B MOB4 MOCS3 MORF4L2 MOSMO MOSPD2 MOXD1 MPDZ MRE11 MRPL42 MRTFB
MS4A7 MSANTD3-TMEFF1 MSANTD4 MSI2 MSRB3 MTAP MTCH2 MTERF1 MTF2 MTFR1 MTHFD2 MTMR3 MTMR9 MTNAP1 MTPN MYCBP MYCT1 MYEF2 MYL12A MYO1B MYO5A MYO6 MYOZ2 MZT1 N4BP1
NAA15 NAA30 NAA50 NAB1 NABP1 NADK2 NAMPT NAP1L1 NAP1L3 NAPB NAV2 NBN NCAM2 NCK1 NCKAP1 NCOA2 NCOA3 NDRG3 NDUFA2 NDUFA5 NDUFC2 NDUFS1 NEBL NECAP1 NECTIN3
NEDD1 NEDD9 NEK7 NELL2 NEXMIF NF1 NFAT5 NFATC3 NFIB NHLRC2 NHLRC3 NID1 NIF3L1 NIN NIPA1 NIPSNAP3A NKAIN2 NKIRAS1 NLGN1 NLK NOL4 NOVA1 NPIPB5 NPTN NPTX1
NR1D2 NR2C2 NR3C1 NR3C2 NR4A2 NR4A3 NR5A2 NRAS NRIP1 NRXN1 NRXN3 NSUN2 NT5C2 NTRK2 NUDT11 NUDT21 NUDT3 NUDT4 NUFIP2 NUP58 NUS1 NUSAP1 NXF1 NXPH1 NXT2
OAZ1 OBI1 OCIAD1 ODF2L OGA OGT OIP5 OPN3 ORC2 OSBPL11 OSBPL3 OSBPL8 OSGIN2 OSTC OSTM1 OTUD4 OTUD7B OTULIN OXR1 P4HA1 PABIR1 PABIR2 PABPC4L PACRGL PAFAH1B1
PAH PAK2 PALLD PALM2AKAP2 PALS1 PAN3 PANK1 PANK3 PANX1 PAPOLG PAPPA PAQR3 PARG PARP14 PATL1 PAWR PAX5 PAX9 PAXBP1 PBRM1 PCDH17 PCDHA1 PCDHA10 PCDHA11 PCDHA12
PCDHA13 PCDHA2 PCDHA3 PCDHA4 PCDHA5 PCDHA6 PCDHA7 PCDHA8 PCDHA9 PCDHAC1 PCDHAC2 PCDHGA1 PCDHGA10 PCDHGA11 PCDHGA12 PCDHGA2 PCDHGA3 PCDHGA4 PCDHGA5 PCDHGA6 PCDHGA7 PCDHGA8 PCDHGA9 PCDHGB1 PCDHGB2
PCDHGB3 PCDHGB4 PCDHGB5 PCDHGB6 PCDHGB7 PCDHGC3 PCDHGC4 PCDHGC5 PCGF5 PCMT1 PCMTD2 PDCD6IP PDCL PDE12 PDE4D PDE8A PDE8B PDGFB PDGFC PDIA6 PDK1 PDK3 PDLIM5 PDPK1 PDS5B
PEDS1 PEG10 PELI2 PER2 PER3 PERP PEX5L PFDN2 PFKFB2 PFKFB3 PFN2 PGAP1 PGR PGRMC2 PHACTR2 PHC3 PHF12 PHF20 PHF23 PHF3 PHF6 PHLDA1 PHLDA2 PHLPP1 PHLPP2
PHTF2 PI15 PI4K2B PICALM PIGK PIGM PIK3C2A PIK3CB PIK3R1 PIKFYVE PIP4K2B PIP4K2C PIP5K1A PIP5K1C PJA2 PKN2 PLAG1 PLAGL2 PLAUR PLCB1 PLCXD3 PLEC PLEKHA1 PLEKHA2 PLEKHA3
PLEKHB2 PLN PLPP1 PLPP3 PLPP5 PLSCR4 PLXNA2 PLXNC1 PM20D2 PMEPA1 PMP22 PNISR PNMA2 PNN PNPLA8 PNPT1 PNRC2 POC1B-GALNT4 POFUT1 POGK POGLUT3 POGZ POLK POLQ POLR1F
POLR2M POMP POU2F1 POU3F2 PPARG PPAT PPFIA2 PPHLN1 PPIF PPIP5K2 PPM1A PPP1CB PPP1R12A PPP1R15B PPP1R16B PPP1R2 PPP1R3D PPP1R9A PPP1R9B PPP2R1B PPP2R5A PPP2R5C PPP3R1 PPP4R2 PPP4R3A
PPT1 PRDM2 PRELID3B PREPL PREX2 PRKAA1 PRKAA2 PRKAR1A PRKAR2B PRKD3 PRKDC PRLR PRNP PROCR PROX1 PRP4K PRPF18 PRPF38B PRPF40A PRR11 PRRC1 PRRG1 PRTFDC1 PRTG PRUNE2
PRXL2A PRXL2C PSD3 PSMD5 PSME4 PTAR1 PTBP2 PTBP3 PTCH1 PTGIS PTGR3 PTGS2 PTP4A1 PTPN1 PTPN11 PTPN12 PTPN14 PTPN4 PTPN9 PTPRA PTPRD PTPRE PTPRG PTPRK PUM2
PURA PURB PWWP2A PXYLP1 QKI QSER1 QSOX2 RAB11A RAB11FIP2 RAB12 RAB21 RAB22A RAB30 RAB31 RAB3C RAB5A RAB5B RAB5C RAB6A RAB6B RAB7A RAB8B RABGGTB RAD21 RAD23B
RAI1 RAI14 RALB RAP1A RAP2A RAP2C RAPGEF1 RAPGEF4 RAPGEF5 RAPH1 RASA2 RASAL2 RASSF8 RB1CC1 RBFOX1 RBM12B RBM25 RBM26 RBM33 RBM38 RBPJ RBPMS2 RC3H1 RC3H2 RCBTB1
RCL1 RCN1 RCN2 RCOR1 RCOR3 RDH11 RDX REEP3 REEP5 RELL1 RELN REPS2 RFC5 RFK RFX5 RFX7 RFXAP RGCC RGMB RGS4 RHEB RHOBTB3 RHOU RIF1 RIGI
RIMKLB RIMOC1 RIN2 RIPOR1 RLF RLIG1 RLIM RMND5A RND3 RNF11 RNF111 RNF128 RNF138 RNF139 RNF149 RNF152 RNF19A RNF2 RNF217 RNF220 RNF38 RNF44 RNF6 RNMT RO60
ROCK2 RORA RP2 RPL17-C18orf32 RPS10-NUDT3 RPS6KA3 RPS6KB1 RRAGA RRAS2 RREB1 RRM2B RRN3 RSF1 RSL24D1 RSRC2 RTF1 RUNDC3B RUSC1 RYBP SACM1L SALL1 SAMD4A SAMD4B SAMD8 SAMHD1
SANBR SAR1B SARAF SASH1 SASS6 SAT1 SATB1 SBDS SBF2 SBNO2 SC5D SCAF11 SCAF8 SCAMP1 SCD SCFD1 SCG2 SCG3 SCHIP1 SCN2A SCRN1 SCYL2 SDAD1 SDC4 SDCBP
SDE2 SEC23A SEC24A SEC24B SEC62 SEC63 SECISBP2L SEH1L SEL1L SEL1L3 SELENOI SELENON SEMA3C SEMA6D SENP5 SEPTIN10 SEPTIN11 SEPTIN2 SEPTIN8 SERBP1 SERINC3 SERINC5 SERP1 SERPINE1 SERPINI1
SERTAD2 SESN3 SESTD1 SETD5 SETD7 SF1 SF3A1 SFPQ SFT2D1 SFXN1 SGIP1 SGK3 SGTB SH3BGRL2 SH3BP5 SH3D19 SH3PXD2A SH3RF1 SHOC2 SIAH1 SIK1 SIRT1 SKA2 SKAP2 SKIC3
SKIL SKP1 SLAIN2 SLBP SLC11A2 SLC16A1 SLC16A14 SLC17A5 SLC1A2 SLC20A2 SLC25A24 SLC25A30 SLC25A36 SLC25A40 SLC2A13 SLC2A3 SLC30A1 SLC30A4 SLC30A5 SLC30A6 SLC30A7 SLC35A5 SLC35F2 SLC35G1 SLC38A1
SLC38A2 SLC39A6 SLC39A9 SLC5A3 SLC71A1 SLC71A2 SLC7A11 SLC7A2 SLC7A6 SLFN5 SLIT2 SLITRK4 SLK SLMAP SMAD1 SMAD2 SMAD3 SMAD7 SMC2 SMC3 SMIM11 SMIM15 SMIM8 SMNDC1 SMURF2
SNAP25 SNCA SNRK SNRNP48 SNTB2 SNX1 SNX10 SNX16 SNX18 SNX27 SNX30 SNX4 SNX9 SOAT1 SOBP SOCS4 SOCS5 SOCS6 SORBS2 SOS1 SOS2 SOX11 SOX18 SOX2 SOX4
SP1 SPAG9 SPARCL1 SPART SPAST SPCS3 SPEN SPIN1 SPIN4 SPOPL SPRED1 SPRED2 SPRTN SPRY2 SPSB1 SPTLC1 SPTSSB SPTY2D1 SREK1 SREK1IP1 SRFBP1 SRI SRP9 SRPK2 SRSF1
SRSF12 SRSF3 SRSF7 SSB SSH2 SSR1 SSX2IP ST6GALNAC3 ST8SIA3 STAG2 STAM STARD3NL STARD4 STAT1 STAU2 STC2 STEAP2 STK17A STK38L STK39 STMN3 STRAP STRN STRN3 STT3A
STX12 STX16 STX2 STXBP3 STXBP4 SULF1 SULT4A1 SUMO3 SUPT7L SUSD6 SUV39H2 SV2B SVIL SVIP SWAP70 SYAP1 SYNCRIP SYNM SYPL1 SYS1 SYS1-DBNDD2 SYT1 TAB2 TACC1 TAF5
TAGLN2 TANC2 TANK TAOK1 TARDBP TAX1BP1 TBC1D12 TBC1D23 TBCA TBCCD1 TBCEL TBL1XR1 TBPL1 TBX3 TCF12 TCF4 TCF7L2 TCP11L2 TDP2 TEK TENT4B TENT5A TET1 TET3 TFPI
TFPI2 TFRC TGFA TGFBR1 TGFBR2 TGFBR3 TGIF1 THAP2 THOC2 THRAP3 THRB THUMPD1 TIA1 TIFA TIGAR TIMCC TIMM10B TIMP2 TIMP3 TJP2 TLCD4 TLE4 TLK1 TM4SF18 TM9SF3
TMBIM1 TMBIM4 TMBIM6 TMCC1 TMED10 TMED2 TMED5 TMED7 TMED8 TMEFF1 TMEM161B TMEM165 TMEM167A TMEM168 TMEM245 TMEM248 TMEM255A TMEM263 TMEM267 TMEM33 TMEM35A TMEM41B TMEM59 TMEM63A TMEM64
TMEM65 TMEM87B TMEM9B TMF1 TMOD2 TMOD3 TMX1 TMX3 TNC TNFAIP1 TNFAIP3 TNFRSF11B TNFSF18 TNFSF4 TNKS TNKS2 TNPO1 TNRC6B TNS1 TOB2 TOGARAM1 TOMM34 TOMM70 TOR1AIP1 TOR1AIP2
TP53INP1 TP53INP2 TPD52 TRA2B TRAM1 TRAPPC10 TRAPPC11 TRAPPC2 TRAPPC6B TRIB1 TRIB2 TRIM2 TRIM23 TRIM25 TRIM38 TRIM55 TRIM59 TRIM8 TRIP13 TRMT10A TRNT1 TRPM7 TRPS1 TRUB1 TSC22D2
TSG101 TSHZ1 TSKU TSN TSNAX TSPYL4 TTBK2 TTC3 TTC33 TTF2 TTN TTYH3 TUBA1B TUBB2B TULP4 TVP23B TWF1 TWSG1 TXNRD1 TYW3 U2SURP UAP1 UBA3 UBA6 UBALD2
UBE2B UBE2D3 UBE2G1 UBE2H UBE2I UBE2K UBE2O UBE2Q2 UBE2V2 UBE2W UBE3C UBL3 UBQLN2 UBR5 UBXN7 UFM1 UGDH UHMK1 UNKL UQCRB URI1 USF3 USP12 USP25 USP33
USP37 USP9X USPL1 UTP20 UTY VAMP2 VAMP3 VAMP4 VAPA VCF1 VCPIP1 VDAC1 VDAC3 VEGFA VEZF1 VGLL3 VKORC1L1 VMP1 VPS13A VPS13C VPS13D VPS29 VPS37A VPS37C VPS4B
WARS2 WASHC4 WASHC5 WASL WBP11 WBP2 WBP4 WDFY1 WDFY3 WDR17 WDR20 WDR26 WDR33 WDR43 WDR44 WDR48 WNK1 WNT5A WWC2 WWP1 WWTR1 XIAP XPO1 XPO4 XRN1
YAP1 YBX3 YES1 YIPF4 YIPF5 YIPF6 YPEL2 YPEL5 YTHDF3 YWHAB YWHAZ ZBED6 ZBTB10 ZBTB11 ZBTB18 ZBTB21 ZBTB38 ZBTB39 ZBTB41 ZBTB44 ZBTB47 ZBTB6 ZBTB7A ZBTB7B ZC3H11A
ZC3H12C ZC3H7B ZC3HAV1L ZCCHC14 ZCCHC24 ZDHHC20 ZDHHC21 ZDHHC23 ZDHHC5 ZDHHC7 ZEB1 ZFAND5 ZFC3H1 ZFHX3 ZFP1 ZFP30 ZFP36 ZFP36L1 ZFP36L2 ZFP37 ZFP91 ZFR ZFX ZFYVE16 ZHX1
ZIC5 ZKSCAN1 ZKSCAN8 ZMIZ1 ZMPSTE24 ZMYM1 ZMYND11 ZNF106 ZNF107 ZNF12 ZNF138 ZNF146 ZNF148 ZNF175 ZNF207 ZNF217 ZNF236 ZNF24 ZNF248 ZNF25 ZNF254 ZNF260 ZNF264 ZNF267 ZNF273
ZNF275 ZNF322 ZNF326 ZNF35 ZNF367 ZNF430 ZNF460 ZNF485 ZNF507 ZNF516 ZNF548 ZNF559 ZNF587 ZNF605 ZNF614 ZNF626 ZNF654 ZNF655 ZNF675 ZNF680 ZNF687 ZNF697 ZNF703 ZNF708 ZNF711
ZNF714 ZNF740 ZNF746 ZNF776 ZNF791 ZNF800 ZNF81 ZNF827 ZNF84 ZNF85 ZNF850 ZNF91 ZNRF2 ZNRF3 ZRANB2 ZSCAN9 ZSWIM6

microRNA: hsa-miR-656-3p
